# Lymphoma T-Cell

Organism: Homo sapiens
Source: miEAA, MNDR precursor

microRNAs (129):
- hsa-let-7a-1
- hsa-let-7a-2
- hsa-let-7a-3
- hsa-let-7f-1
- hsa-let-7f-2
- hsa-mir-1-1
- hsa-mir-1-2
- hsa-mir-103a-1
- hsa-mir-103a-2
- hsa-mir-103b-1
- hsa-mir-103b-2
- hsa-mir-105-1
- hsa-mir-105-2
- hsa-mir-1184-1
- hsa-mir-1233-1
- hsa-mir-1233-2
- hsa-mir-124-1
- hsa-mir-124-2
- hsa-mir-124-3
- hsa-mir-128-1
- hsa-mir-128-2
- hsa-mir-1285-1
- hsa-mir-1285-2
- hsa-mir-129-1
- hsa-mir-129-2
- hsa-mir-1302-1
- hsa-mir-1302-2
- hsa-mir-1302-3
- hsa-mir-1302-4
- hsa-mir-1302-5
- hsa-mir-1302-6
- hsa-mir-1302-7
- hsa-mir-1302-8
- hsa-mir-133a-1
- hsa-mir-133a-2
- hsa-mir-135a-1
- hsa-mir-135a-2
- hsa-mir-138-1
- hsa-mir-138-2
- hsa-mir-151a
- hsa-mir-153-1
- hsa-mir-153-2
- hsa-mir-16-1
- hsa-mir-16-2
- hsa-mir-181b-1
- hsa-mir-181b-2
- hsa-mir-194-1
- hsa-mir-194-2
- hsa-mir-196a-1
- hsa-mir-196a-2
- hsa-mir-1972-1
- hsa-mir-199a-1
- hsa-mir-199a-2
- hsa-mir-203a
- hsa-mir-218-1
- hsa-mir-218-2
- hsa-mir-24-1
- hsa-mir-24-2
- hsa-mir-29b-1
- hsa-mir-29b-2
- hsa-mir-30c-1
- hsa-mir-30c-2
- hsa-mir-3130-1
- hsa-mir-3130-2
- hsa-mir-3179-1
- hsa-mir-3179-2
- hsa-mir-3179-3
- hsa-mir-320b-1
- hsa-mir-320b-2
- hsa-mir-320c-1
- hsa-mir-320c-2
- hsa-mir-320d-1
- hsa-mir-320d-2
- hsa-mir-329-1
- hsa-mir-329-2
- hsa-mir-371a
- hsa-mir-376a-1
- hsa-mir-376a-2
- hsa-mir-378d-1
- hsa-mir-378d-2
- hsa-mir-450a-1
- hsa-mir-450a-2
- hsa-mir-451a
- hsa-mir-486-1
- hsa-mir-509-1
- hsa-mir-509-2
- hsa-mir-509-3
- hsa-mir-512-1
- hsa-mir-512-2
- hsa-mir-513a-1
- hsa-mir-513a-2
- hsa-mir-514a-1
- hsa-mir-514a-2
- hsa-mir-514a-3
- hsa-mir-515-1
- hsa-mir-515-2
- hsa-mir-516a-1
- hsa-mir-516a-2
- hsa-mir-516b-1
- hsa-mir-516b-2
- hsa-mir-518a-1
- hsa-mir-518a-2
- hsa-mir-519a-1
- hsa-mir-519a-2
- hsa-mir-521-1
- hsa-mir-521-2
- hsa-mir-526a-1
- hsa-mir-526a-2
- hsa-mir-548a-1
- hsa-mir-548a-2
- hsa-mir-548a-3
- hsa-mir-548d-1
- hsa-mir-548d-2
- hsa-mir-550a-1
- hsa-mir-550a-2
- hsa-mir-550a-3
- hsa-mir-550b-1
- hsa-mir-550b-2
- hsa-mir-663a
- hsa-mir-664a
- hsa-mir-7-1
- hsa-mir-7-2
- hsa-mir-7-3
- hsa-mir-9-1
- hsa-mir-9-2
- hsa-mir-9-3
- hsa-mir-941-1
- hsa-mir-941-3
- hsa-mir-941-4
